Pathway: dimethylglycine dehydrogenase deficiency pathway
Species: Homo sapiens
Database: Rat Genome Database Pathway Ontology annotations
Description: An autosomal recessive disorder resulting in alterations in glycine, choline and folate metabolism and due to mutations in DMGDH gene.
Identifier: PW:0002209
Parent terms: is a inborn error of amino acid metabolism pathway
Evidence codes: EXP inferred from experiment

Genes annotated directly: EXP from SMPDB (26):
GNMT PSAT1 CBS GCAT SRR BHMT DLD SHMT2 GLYCTK GAMT SDS SARDH GARS1 ALDH2 ALAS1 CTH PSPH GLDC MAOA AGXT SARS1 DMGDH SHMT1 GATM AMT
PHGDH
